Organism: Homo sapiens
Source: TFLink, small- and large-scale evidence (part 1 of 3)

Targets (8003):
PHKB, PCSK5, MBOAT1, GPR21, EIF2S3, FOXA1, GXYLT1, ZNF212, KCNK1, SRSF1, MBP, CREB1, ZNF316, TMEM38A, SNRNP200, SCRIB, COX10, OST4, THSD7A, TOB2, AGA, SCP2, CREBZF, CLSTN1, KYAT1,
HSBP1, IGFL4, MARF1, GPBP1, NME5, NSUN3, DDX60L, TTF2, TMEM53, SEPTIN1, SLC25A13, PLIN5, MTA3, NOC3L, PUM3, CDCA3, ZNF221, JPH2, STAT1, ABHD13, PIM2, CD63, RRS1, PPP2CB, UBE3C,
FADD, COX7A2L, IDH3A, CLDND1, NEU1, CEP63, RTN4, PTPN23, PTPN18, IFT81, ANKRD13D, INTS6, TCAF1, TXNDC11, INPPL1, TPX2, MAP3K7, PPP1R12A, PRPF39, CERT1, ZFYVE28, CARHSP1, FAM3B, MYO9B, MRPS14,
MROH8, ELOVL2, RNF212, SKIL, DMRTC2, NRBF2, SLBP, DNAAF4, GPR37, MORF4L1, TRAK2, CNOT2, RC3H2, TMEM94, SEC24C, TMOD1, CP, ABHD12, HMGB2, SLC7A8, UBL4A, TLCD1, ATP6V0E2, PFN1, RRAGB,
OLFM2, COPB2, RELT, B4GALT7, KIAA0586, KLHDC8A, SHANK2, DNAAF11, AEBP1, VWA3A, MAFK, BRPF3, SF3A2, DLX3, INTS11, GTPBP3, SIDT2, INTS9, TMEM62, CDK5RAP3, MAP3K4, ZNF547, ACAT1, TMEM242, GREB1,
NR6A1, ZNF81, ZNF550, PTCD2, EIF2B4, IQGAP3, DNAJC7, NXNL2, MPND, MCAT, ARMC10, RPL36, PNPLA7, WDR1, MGP, SPATA6, ZMYM3, RPS12, TMEM161B, MGME1, PRCP, C1orf52, GNAS, ZNF300, ITPRIPL2,
PRKAR1A, SMIM12, MYT1, CUEDC1, TCP11L2, NDUFAF6, VMAC, SERBP1, NUP58, ZFP62, TIPRL, FAHD1, PAXIP1, SRCIN1, SUN2, PTDSS1, P2RX4, RUVBL2, GPHRB, NDUFA5, LRRC27, POLD2, CRLF3, KLHL20, LRRIQ3,
ERLEC1, AQP2, SKIC2, ZBTB35, SOD2, FAAH, NCOA3, EPS15L1, ZNF17, RPS20, ZCCHC8, HPD, MYO9A, MKNK1, MRPS15, YJU2, DHRS1, CNN3, NUP153, POGK, RAB3C, SLC50A1, SUPT7L, WDR6, CTDSPL2,
SMPD4, VPS50, PTCD1, EED, RGS22, SLC31A2, ATG13, STAT3, WDR46, SSH2, MND1, TRIM27, AKAP12, TRIM24, CCDC167, ALDH3A2, PITPNA, RAD9B, ZNF799, CDK16, RNASEH2A, PLK3, USP24, PPCDC, ZBED6,
LTAP1, POLDIP3, IFI6, CASP3, RIF1, PPP1R42, AVPR2, LRRC37A3, ZNF101, SCIN, SPTAN1, EIF6, GPR39, H2AC7, RDX, RABEP2, TMEM33, ZNF793, TBC1D10A, FOSB, ZBTB5, ENPP3, COQ4, IPO13, IGFBP5,
MCL1, SNUPN, PCNX1, FAABTP, AKAP13, WRAP53, MOB3A, NDUFA11, SMTN, SLC9A1, ZBTB40, HSDL1, NOL3, SEPTIN9, FAM91A1, MKS1, CFAP210, CDC16, MAK, GPR107, WDR90, ANXA5, POLD4, FIP1L1, EBAG9,
PPP1R10, KLF13, DNAJA3, EPN2, DCAF12, RAB3IP, UCK2, DIDO1, MESD, EEF1E1-BLOC1S5, ST20, ZNF580, SYS1-DBNDD2, UFSP2, SOCS4, IRF2BP1, WASF1, LAMTOR1, EDEM1, COPS5, ATP5MC3, NR2F6, ITPKC, LMBRD1, VPS26A,
KRT7, MRPL24, STMN3, RELA, RTEL1, DCLRE1B, PPM1D, EXTL2, SNAPC3, TTLL9, CDK5RAP2, PARP2, FNBP1L, MPIG6B, KHNYN, CRIM1, EMG1, KIF27, PHC1, IL1B, ZNF487, PSMC1, ZNF189, ALDOA, ZBTB7A,
RAB11B, UVRAG, CCDC126, OSGIN2, EGLN2, EXOC7, XKR4, HRAS, LOC645967, COX4I1, NUMA1, RO60, KCNH1, ARHGAP5, FAM219A, GOLM1, CDCA5, RAB26, GPR108, LYST, DNAH7, RYR3, SLC12A5, IFT52, DNM2,
BZW1, RALGAPA1, CHD3, PLEKHG1, LRMDA, RPS11, AKR1A1, GREB1L, CENPI, ZNF24, TGOLN2, SDC2, NDUFA8, COP1, DLX2, CAV2, NCOA7, MAD2L1BP, ENAH, CMTM7, TSEN2, RAB40C, RPS19BP1, SAMD8, C9orf43,
ANTXRL, IER3, PDCL3, FOXRED1, SLU7, C2CD3, PDLIM7, ATP5MC2, RGMB, RALY, TBC1D17, ZNF821, KLHDC2, TOLLIP, S100A5, PIP5K1B, FKBP9, DTD2, TSC22D2, PIK3R4, GMPR2, TCEA1, UPF2, TSNAXIP1, PHYH,
PIDD1, MCEE, KBTBD8, PHACTR4, NOP53, CIBAR2, RREB1, TJP2, ITGA1, KAZALD1, RBM18, RHPN1, PHKA1, CCDC163, DHX29, MED31, SRP19, UBA6, ETF1, DRG1, TRIM40, POP7, SAV1, TCERG1, ZNF346,
RPL11, UBAC1, SDHAF2, TAF6L, WDR87, VAPB, GAB2, SRP68, INTS13, DEPTOR, LAMTOR2, ART1, AP5B1, GTF2B, STARD10, TAP2, FBXO48, HMGXB3, HMGB1, ZCWPW1, BRD2, KAT6A, APH1A, PRP4K, BRINP3,
ASNSD1, SIRT5, SYNGR2, GFM2, C1QBP, SEC11A, MED23, HARBI1, GGH, ODC1, RHBDL2, NCOR1, XPNPEP3, SLC3A2, AP2A2, POT1, SENP7, PRDX4, SLC66A3, ABL1, FOXP2, ST3GAL2, CD151, SIAE, PEX39,
NRL, MIA2, CCDC184, ZNF20, SOX2, MIIP, KCTD19, PLXND1, MSH3, ENKUR, CAND1, SNX1, BACH2, ZBTB39, ERI1, BCL2L13, ETFRF1, BIRC5, VTN, MOCS2, PKD1, RING1, TCEANC, BANF1, LRPAP1,
BCL10, DDX3X, CASC3, KIF14, ISL2, NCLN, GATA2, MAST2, MRPL43, SNX29, EID2B, SLC39A8, RECQL4, LMF2, APC, CLCN7, ARPC5, SAMD4A, KLF4, ARHGAP27, NSMCE1, ROBO1, NUDT8, DNAJA1, QARS1,
EZR, SAR1B, TFB1M, MDM2, ATP6V0A1, TNRC6B, CCDC92, MAST1, PDS5A, CRIP1, ZHX1, RMP64, OPTN, ZNF667, CELSR3, NDUFB2, ZNF75D, DFFA, RPA1, SLC39A7, PCBP1, HMGCL, SLC4A8, THG1L, COG4,
ELF2, UBE2N, KNL1, TCAP, RGMA, ARSL, RPL12, ACBD6, CTTNBP2NL, VSTM2L, TRIM66, KIF9, LFNG, PLEKHM1, TEX12, SBF2, SAMM50, HCCS, MAT2A, UBE2C, ZNF432, EIF5, YBX1, MYLK3, FGFRL1,
ADAT3, ZNF16, SSBP1, TBCE, BTRC, FOS, MRPL32, TSSK6, KLF5, TAF1D, ALKBH2, RAF1, NXF1, ACSS2, DNAAF1, STPG1, KLHL23, EEPD1, ZNF345, KRT80, CCDC74A, ISG15, TSEN54, DNAH11, GIGYF2,
CAPS, TRIM28, ZNF677, NLRP10, LRRC1, MRPL49, HUWE1, IGSF8, NHP2, PARN, LAMB2, NSL1, ZNF451, GPR137, E4F1, S100A16, DPH3, ACVR2A, UVSSA, ANKRD13C, TFAP4, CASP10, STIP1, ABI2, ACTB,
STAM, EHBP1, H6PD, TNKS2, TVP23B, TLE4, BCAS1, CDC42EP4, EFNB1, CA13, HEXIM1, SIPA1L3, MAN1B1, PRIMPOL, MAGEF1, GCNT2, PDSS1, TTI2, MLLT1, NCSTN, HABP4, TMEM134, TBC1D5, SPAG16, NDUFA6,
ZNF106, BMI1, USP42, PCGF2, SYNE3, SNX30, ADNP, ARHGAP32, TTBK2, ZNF280C, POLRMT, AP3M1, DPH2, ZNF274, YIPF5, WNT2B, SLC7A6, RGS20, GRPEL2, FOXA3, AP3B1, NRP1, CCL24, NCBP1, CLEC16A,
SUV39H1, TTLL11, OCC1, PLBD2, MCF2L2, SOS1, PPP1R7, UBE2B, SMARCAL1, TOGARAM2, ILK, UPK3BL1, EIF2B5, PTPN1, COPS7B, PPM1A, TRMT5, MVB12A, SLC24A4, OGT, PABPC4, KRT19, RSF1, CECR2, SMIM14,
TMEM132A, HACD2, TRAPPC3, KDF1, AKAP10, CCDC112, CES2, RNPC3, CERS5, ABCC3, PEX16, KRTCAP2, KNOP1, ZFP30, PNRC1, KDELR1, MICOS10, CLHC1, ENOPH1, TRAF2, RPUSD4, ZNF341, LCA5L, LIPE, PBLD,
NUP62CL, CSNK2A1, CLUH, ERC1, MAST4, XPO7, SHROOM1, BTBD9, RPF2, SERP1, KLK6, GTF2E2, USP20, NFIB, POLR2L, ANKRD23, ZNF141, SPECC1, PRKCG, PIGX, TRAM1, MSL3, HERPUD2, PANK4, SLC48A1,
ADCY7, TAFA2, SPOPL, THOC1, TTC6, ZNF217, UNC5B, WDFY2, RTRAF, NPC2, BTN3A3, TSNAX-DISC1, RNF128, SEMA3F, PCDH1, PHYHIP, PDHB, VTI1B, DGAT1, SRI, GGT6, ARL3, SLC44A1, FILIP1L, PDCD6IP,
ANAPC15, FAM186A, PHLPP1, TRBV30, RAD1, DDX25, POLR2C, PDCD2, ENDOU, SEC22A, RICTOR, GAS7, SYNGAP1, VPS4B, ZNF446, RAP1B, STARD4, TBC1D4, FYCO1, ATG10, JUND, LENG8, KEAP1, SEZ6L2, ADRM1,
GEMIN6, B3GALNT1, COPS4, FEN1, DPCD, PTPRM, NFATC1, CDIPT, METTL13, MYADML2, PLIN3, ACTG1, PYCR3, NHEJ1, APOBEC3F, KIF16B, FAM50B, PWP1, WWC2, FMC1, IPPK, AKAP8, TUT7, CCDC7, NME1,
MMD, CYSTM1, ID2, EMID1, ZNF443, SLC52A3, ZNF704, LRRC23, DNAJA2, DACH1, SH3BP5L, NBPF12, INPP4B, SNX9, DICER1, RPL38, DHX30, EVPL, HBB, ATXN7L2, TMED1, WDR74, H2AX, STYXL1, ECSIT,
HIP1, KIFC3, TCOF1, FAM114A2, PCBP3, SYTL5, RPS6KA2, EFCAB11, ZNF691, PSMA1, HNRNPUL2-BSCL2, RNF224, ITM2B, PRSS22, EML2, RPS25, ADGRG6, HCFC1R1, SYNE1, SUGT1, ASF1A, CCDC150, ZNF484, NUBPL, MTHFD1,
NBEAL2, ATXN1, DNAJC19, ASCC1, WDR62, SRA1, MCTS1, BRAF, NPTN, PRKACA, ZNF625, GON4L, TMEM200B, VARS2, TMEM45A, ATP13A2, SLC19A2, FMNL3, CARD10, ZNF395, CHMP5, LMBR1, ANGEL1, NIF3L1, DNAAF2,
SMARCD2, ZNF419, DOLPP1, FAM107B, BRMS1, ARHGEF26, RRAGC, C1orf21, ZSWIM3, HIF1AN, CAMK2A, ZNF444, WDR93, TCTA, CAPRIN1, TPRKB, PRKCE, GRAMD1A, SERPINB6, CLINT1, FNDC3A, GRWD1, VIRMA, UFD1, PDCD4,
SALL4, PPM1G, MTERF2, MAZ, CDC7, NME7, EPHA2, TIGD1, FNTB, NFKBIZ, HSP90AA1, AVPI1, PNCK, ING5, TTC39A, TMX4, DPY19L1, CDC34, UQCR10, TBX18, NKAIN4, MAD2L2, KBTBD4, GADD45G, YWHAE,
KANSL1L, DPPA2, PPP1R21, TGM1, KLHL26, PCBD1, CACUL1, CSTB, TYMS, PRKAA1, FGFR1OP2, ALDH4A1, RIC1, CSNK1D, NDST2, GSK3A, PSEN2, TWNK, HEXIM2, SPNS2, RANGAP1, ALKBH4, GRIN2A, TNS2, SIRAL1,
RBPJ, POLD3, FKBPL, URI1, SAE1, RFC4, SORBS1, TRIM3, IGFBP6, LDLRAD4, ZNF577, BRAT1, FAM156A, PDXP, CD68, RPS29, FAM220A, TRIM65, LMNB1, PHF7, FGFR1, NHSL3, SECISBP2L, SEL1L, CTR9,
CSNK1G2, GTF2F1, DELE1, TRPC4AP, HGD, DERPC, WASF2, HTD2, YTHDC1, CDCA4, EXOSC3, PAFAH2, MARS1, SMC1B, POLR3E, C17orf58, ZNHIT2, TMTC2, WAS, NFATC3, ANXA4, SPC25, RPS18, C2CD5, IRX4,
KIF21A, NUP35, CA2, PCNX2, SNIP1, DIPK2A, DNAJC5, DLX4, ADPRH, SPTSSB, SPDYA, USP18, GAB1, DDX47, CIAPIN1, PRICKLE1, AANAT, MCCC1, CSRNP1, RBM12, CFAP157, KLHL42, HMGB3, ADAMTSL4, S1PR5,
LAMA5, PDGFA, TRIM41, SLC47A1, LAMA4, TESMIN, SRRT, ACTR5, DNAJC10, DHX16, TM2D3, DDX42, RAB25, LRRC28, ISYNA1, CMTR2, BRWD1, RCAN3, ZNF689, PIK3AP1, PIF1, RPL30, ZDHHC2, MARCHF9, ZNF33A,
SHPK, IRAK4, SLC20A1, TECPR2, JMJD1C, CRYZ, AKT1, PCMT1, FPGT, DYRK1A, SLC1A5, ITGA6, DNAJC21, CREB3L1, NT5C3A, ERCC1, NME2, TRIP4, NCBP2AS2, EIF4H, CCDC97, TCF7L1, CMIP, CDS2, VPS13C,
ETS1, TTYH1, MTSS2, CCP110, MYL5, MTHFR, ATP6V1G1, MCMDC2, EHBP1L1, RCOR3, SIAH2, MBD5, RIIAD1, NEK1, CCNK, LIMD1, TUFT1, RBKS, POLR3G, PAN2, AFAP1, TRUB2, CHMP4B, CD164, TUFM,
FANCE, GTF3C2, SLC16A1, CCNI, PSMB3, NEMF, CSNK1G1, MOK, PAPSS1, EHF, NOC4L, LOC100505841, SERPINE1, AFP, CRYM, NEK11, LTBP2, CRAMP1, NUDT6, XAB2, MFSD1, JPT1, STX11, REV1, TRIO,
MAP1B, RRP1, NUP214, FKBP1B, SUSD6, MAG, MRPS7, L3HYPDH, PRKD1, ATP5MG, TEKT3, RNF114, YAP1, SEC11C, CEMP1, RAB5C, CDK7, ARPP19, CDR2, OTOGL, RPL21, ZNF7, FER, TACC3, TBC1D13,
DUSP10, DTNBP1, KRABD3, VPS13D, ZFP28, TMEM198, KLHL18, HIVEP2, ANKEF1, CDKL1, COL16A1, METTL1, KPNA7, PNKD, TOX, DCAF13, DDX49, ZNF787, IMPA2, PCDH9, GMFB, ZNF700, ANTXR2, ESR2, NLGN2,
WRNIP1, LPP, MLIP, SQLE, ITGB1, EBNA1BP2, NECTIN1, AAR2, SPRYD4, FBH1, GNS, LRRFIP1, DENR, FBXW11, SGTB, TRMT6, SLC2A1, HNRNPA0, RIPOR2, MBD4, PBRM1, PRH1, CLK1, HOXA5, DCTN5,
HYAL3, COMMD2, RPRD1A, NCBP2, IFRD1, UBC, SARS2, HPCAL1, KANSL1, COX11, GARIN5B, NUDCD1, SMAD3, CSTA, FKBP2, NDUFAF8, FAM229B, FERMT2, C1RL, DVL3, SH3BP4, STRN3, RAPGEFL1, EFHD1, HIVEP3,
CFAP47, GBA1, KIAA0319, DCTN6, MACC1, FAM217B, BUB1B, ARHGEF38, SPPL2A, IRF9, NEDD8, TRAFD1, ENO3, TRAM2, SULT2B1, TEKT2, LAMTOR5, FAP, SPRY4, CUL3, WWC1, NBL1, SUPT20H, MLXIP, SARM1,
ITGA2, RCHY1, ARNT, SLC38A9, THYN1, GTPBP1, ZNF512B, PSME4, IRX5, SERTAD2, ZSWIM9, ARID3A, ZFP91-CNTF, CAMK2D, ZNF205, CYCS, MMP24OS, ALDH3B2, SLC60A2, FHIT, PPAT, SLC12A6, TUB, STX16-NPEPL1, ASMTL,
ATP8B1, PIK3R1, MARCHF10, LIN7A, PCSK7, RSL24D1, TGS1, AHNAK, ZNF350, SMARCA5, RHEBL1, PXMP2, ZC4H2, SKP2, EXOC4, AP1G1, LGALS1, CFAP251, SPICE1, ARID3B, ARFIP1, PAEP, ZDHHC5, PHF11, P3H4,
MAP3K13, RRAS, VAMP2, RUSC2, TNRC6C, AREL1, SLC25A24, SF3B2, ANAPC10, NR1H3, FHIP2A, H2AZ2, BFAR, SNRPA1, PSMG2, PNO1, CCL26, ELMOD2, RNF5, C5AR2, MPV17L2, TPM1, EHMT1, ZNF397, TDRD5,
TAMALIN, AMDHD2, SLC33A1, SFTA2, PRDX2, STUB1, TTL, TIGAR, NPHP1, TFAP2B, HS6ST3, SDHC, ROBO4, CIMIP5, ARRDC3, TIPARP, FNIP2, HNRNPUL1, ARFGEF1, CHML, SASH1, TMEM208, EVL, IPO9, ANO8,
EFL1, PRAME, TNRC6A, RSAD1, ZNF318, POGZ, C17orf100, DBR1, MRPL27, KIF3B, PLD1, RNF185, JDP2, H2AC21, SLC71A2, SBK1, ACTR6, ATP5PB, TMC6, SPOCD1, TTC5, ASAP3, KIF6, SPNS1, MACO1,
IQSEC3, CEACAM19, RPL22L1, NUP107, FAM120B, GDF15, DHCR7, TUBA1A, TBCCD1, ACTN3, OVOL1, ATP6V1G2, MAP4K5, CYTH1, MOB3C, ME2, AIRIM, CSMD2, RPL8, SWSAP1, MTMR9, ITPR3, NAXD, ATP5PO, PLCD1,
DLL1, MYZAP, SETBP1, TEX22, CCDC15, NIP7, SERPINI1, PTPN21, PRR4, C12orf76, HAUS4, TMEM259, ITGB1BP1, PHF10, SLC22A23, GPR160, RUMY1, GRK4, ZNF442, SLC7A7, MAU2, MED14, DUSP16, RPUSD1, PRKRIP1,
RHOB, PLEKHA1, VCL, TTLL4, ZKSCAN2, ZNF579, FAM20B, GRAMD4, DPY19L3, SFSWAP, FXYD5, TSPAN4, SPATA4, SMAD2, SRCAP, STAU2, DMKN, WDR47, METTL21A, DBF4, ATG4C, CEP68, INTS1, CCNDBP1, MPG,
PIK3R3, PGM2L1, UTP14A, VWA5B1, SMAGP, GFER, LIG4, WDR89, XPO1, ZNF565, BANP, GNAI2, GABRE, CIC, CDHR4, KHSRP, TNS1, MZF1, FECH, ZMAT5, TRIM15, CDKN1B, OGA, FBXW8, CCDC59,
DYNLL2, MAPK7, PCF11, STX19, MATR3, LNPEP, TLN2, WDR81, RAD18, VSIG10L, DLGAP4, PDE12, PMS2, EFNA1, TFPT, RBM28, SLFN12L, GATAD2A, RUFY3, DHRS7, CACTIN, ZNF669, CORO7, CCDC192, TIMM10,
MOB1B, EIF2AK3, AGO1, RIOX1, EIF4G3, USP39, AQP3, SHCBP1L, KANSL3, PEX14, EIF3F, PPME1, CHD7, DUS1L, RAPGEF1, MTIF2, CHD6, DYNLRB1, PATJ, ZNF875, SYP, JUP, SLC38A12, ADIRF, SPINK8,
CEP57L1, CNTROB, GINS4, ZNF143, DHDDS, B3GALT4, SPRY2, H2BC4, ATP9B, GIPC2, UFM1, HSPA1L, PTPRB, LCORL, RMND5A, PLEKHG3, DISP3, PARS2, IRF3, UBE2I, HOXC5, ANXA13, ZFAND4, PIH1D1, CAPN2,
GFRA2, BRSK1, SNRNP35, DNAJC25, MAP2K2, PGP, PCDHAC2, SPR, CCNH, SLC25A37, C1orf167, BAIAP2, ELL2, TMEM14A, ATP6V1D, PHB2, SYT1, STXBP1, ZFP82, DUSP14, ZNF641, PSMG4, KRABD5, WDHD1, HAPSTR1,
GLIS3, SNRPD3, AFG1L, MFGE8, MAP4, C16orf46, APRT, NUDT4, ZFAND5, ERMAP, POMP, RPS6KC1, EBPL, COMMD7, SWAP70, C7orf25, SEC24A, SLC45A4, RIC8A, NR1D1, IL10RB, MORN3, MFAP3, HEPACAM2, LRP10,
OFD1, SLC6A12, EPHB3, CLN5, CBX3, FARS2, DHTKD1, CUL2, TRGV9, RNF168, SLC6A13, UTP4, LRCH4, SYDE2, DPP9, RAB33A, BFSP1, RNF7, CHD1, TAF9, TAF15, RXFP1, DAB2IP, PLA2G4B, TNFRSF12A,
ARHGEF12, DUSP18, AMZ2, BOLA1, DYNLT4, GNPNAT1, KDM7A, CTNNA2, MPP7, RBBP7, KLC2, PRRC2B, GLT8D1, RBM4, MRPS23, BET1L, PNRC2, WDR44, DNAH3, OSTC, TMEM234, EYA2, SLC35B1, PKD2, TTC3,
CLPX, CDC27, PSMD5, ZNF45, CDH1, RNF214, EEF1D, FAM204A, DHFR, TBC1D25, COMT, SELENOP, NFE2L2, ZNF511-PRAP1, KDM3A, SNAP29, GLTP, HEBP2, SGK2, TJP3, ANKMY1, NPTXR, EFCAB7, SQSTM1, CACNA1A,
ARID2, TEAD1, RABAC1, SRRM5, SLC6A9, ANKRA2, DIP2C-AS1, E2F8, GLRX3, ANLN, RTEL1-TNFRSF6B, MYB, SERPINF1, ZNF786, FRAT1, LENG1, RNF38, NCOA5, LGALS3, APOBEC3B, PSMD1, SHKBP1, HEATR6, TRIM62, RELB,
MRPL21, WWTR1, AP1S1, N4BP3, ADGRL2, PIGA, TCF3, TSC22D4, MALSU1, CLSPN, LEPR, EEF1E1, COQ7, CNPY2, YIF1A, LHFPL2, SERTAD3, HLCS, TEX261, TIMM29, SP2, TRMT9B, MRPL16, SELENOK, CFAP298-TCP10L,
RUFY2, SYNE2, EGR1, C8orf58, EIF3B, PLOD1, FASN, AURKAIP1, PMPCB, ZNFX1, SDHAF3, CHST8, INTS4, NIPSNAP1, IFT74, ANXA2, CAPZA2, KIAA1191, DNAJC28, CCNP, CUL4A, SMG7, LSM4, NSUN7, PARP8,
SUGP1, TENT2, AHNAK2, BEND3, FGD6, FBXL9P, CYB5A, SNX16, MARK2, MALL, NFIX, TRMT11, SLC2A4, ZNF354B, OAT, SH3PXD2B, TMEM256, XIRP1, FBXO31, CFAP73, RPL7, ORC2, ALG1, CRTC1, PTGR2,
CDIN1, FANCL, NPLOC4, EEA1, RERE, ST3GAL4, CPNE1, FJX1, ANAPC7, EIF4A2, INTS10, TRIM47, ZNF169, CENPC, HELLS, TSPAN9, FOSL1, IRF1, ST7, WDR31, IMP3, CAPN1, MAPK14, SLC39A13, MPHOSPH8,
MESP1, CDKN2C, CDH18, PPP1R37, ENY2, GTF3C5, ZNF37A, PTRH2, MEX3B, ZNF766, DYNLT1, CAMKK1, NCDN, RHOC, GALM, STRIP1, ARK2N, ZNF513, RABGGTA, SFI1, RPL4, TMEM167B, CUEDC2, SLC25A15, UBTD1,
TUT1, FBXL8, AGRN, SLC12A1, MED4, TMEM186, ZNF268, TPBG, AGTRAP, HELQ, TYK2, UNKL, IER5L, FIS1, DAP3, VMP1, FDX1, HNRNPUL2, PRAF2, KIF3C, SHARPIN, MAP3K2, MAPKBP1, HEXA, OSTF1,
OGFOD3, RBX1, PRR15L, IKZF5, DNAJB2, CTDSP1, RBM45, PRR7, SGF29, SLC25A14, FKBP10, NLRP1, TMEM87B, CEP72, PITPNB, CFAP74, TRIM16, ZNF628, DUS3L, NR4A2, APOE, RARS1, RTL8A, RRAGA, SREBF1,
ARID1B, PITPNC1, MAPK8IP3, HMCES, PIGO, FAM133B, NAA38, CCDC40, PDSS2, DDX5, CDT1, USP47, USP12, SPIN3, CFAP126, NIFK, MRPS35, FADS3, GABARAPL2, NEXN, ANAPC16, ZFYVE26, SYCE2, RRP15, PKP4,
ZKSCAN1, AP3S1, PSMB9, PWWP2A, ST13, ZCCHC24, SCNM1, RORC, COMMD9, PELI2, MRPL3, SPAG9, PLD3, ERLN, CEP290, FZD7, R3HCC1L, MED27, PDGFC, PTAR1, ZBED4, TMEM165, TOP2A, RAP1A, SMU1,
CDC45, TFAP2C, TASP1, SLX9, RPL15, HDGF, COL18A1, RNFT1, IQANK1, S100A11, ZWILCH, ABCC10, EP400, TRAPPC2L, ATP6V0C, CT62, RACGAP1, ERVK3-1, LDB1, SSH3, PDCD10, IQCK, TNPO3, ANO3, FREM2,
MYL12A, HPS5, PROM2, TESK1, FARSA, ACACA, MBD3L1, PAM, FAT1, MRPS24, TOMM40L, TOMM20, PRRC2A, C11orf52, ATP11A, TRIP13, NGDN, NUP85, ZNF613, C12orf43, TRIM52, DIPK1A, BCS1L, RABL2B, NTAQ1,
KNCN, HEY1, CACNA1D, SLC22A2, ATIC, SCAP, ADGRV1, URGCP, RBM19, PIR, BCO2, HOOK1, DIP2A, THRAP3, CPAMD8, LARGE1, KLHDC8B, CCDC89, NOL11, SNX25, NBR1, ASCL4, ECPAS, CD81, SPAG1,
ZNF136, LUC7L2, DZIP1L, CCDC32, DBI, PRRC2C, SLC25A4, KBTBD6, CSDC2, RFX3, RADIL, GTF2IRD1, RXRA, ZMYND10, STIM2, BARHL1, KCTD6, HTT, PLEKHB2, SNX18, RASIP1, SPEF2, DNAJC9, CCDC12, BICDL1,
TMBIM6, RBM48, LSR, MORC3, OGFOD1, SVIP, VXN, PYM1, KBTBD2, F8, MRPS21, INSIG1, DNAL1, BPNT2, HNRNPC, ZDHHC18, ZNF862, CAVIN1, BNIPL, S100PBP, IMPDH1, TCTN1, ERGIC1, SLC11A2, PPFIBP1,
LHX2, FUBP3, SLC35B3, TKT, MPHOSPH10, TMEM127, ADD3, NAGPA, TAF5L, KCNC4, PRMT1, ZNF398, GRIN3B, TMEM191C, FMN1, MEIS2, TRIM2, CCDC30, SLX4IP, APOBEC3G, THOC6, ANXA2R, ESPN, DRC12, ETV2,
POLE3, SFR1, HOMER1, ATP5PF, RNF10, AUNIP, CHMP3, ATP6V0A4, RNF41, MCM8, NEK7, TLE3, SLC30A1, POP4, ATP5F1A, SAXO2, KIFC1, H1-2, MRPS18C, BLZF1, PUS1, MTX1, LEMD1, TTC1, DRC4,
ATAT1, POLL, SLC1A4, RGS5, C11orf96, MYBL1, PPT2, DYRK3, KCTD11, MYL6, MAP3K11, TMT1B, KATNAL2, CRIP2, STXBP3, MTRR, RECQL5, APLP1, TFRC, CYP39A1, NDUFS2, ZSWIM8, KNSTRN, PEF1, MEGF8,
NR1D2, ELMO1, DNAJA4, SH3YL1, SKIC3, ACIN1, C5orf34, IFT88, TEFM, MYO1E, NFATC2IP, NOP9, BCL7C, ZNF519, KLHDC4, ARHGEF11, LATS2, OSR2, RAD54L, CAPN14, N4BP2, TPM2, ZBTB18, MSRB3, KAT8,
SEC23IP, ZNF410, TPRA1, MIMS1, DERL3, STMN1, GNA12, NOL4L, LAMC1, DESI2, CFAP144, KIAA0825, RAP1GDS1, SDE2, MKKS, NSUN4, CSTPP1, DKKL1, STRADA, KLF11, EMC6, TST, HS1BP3, PTDSS2, COL7A1,
TUBB4B, TCAIM, PYROXD2, CHPT1, SLC35B2, MATN2, BSG, LRP12, ADPRS, SKA1, FAM234B, ADARB1, RP1, XRCC3, RIPK2, WFDC13, CHTF18, RPL6, UBALD2, HDAC2, MEF2D, TMEM263, OSBPL9, TBC1D2, KMT2E,
SON, FXYD1, DNPEP, HGS, PARP10, KCTD5, ARID5B, NUPR1, BLOC1S6, CIRBP, ARRDC4, MMP28, B4GALNT4, BCL3, ITK, EML3, FXYD7, MBOAT2, PBX4, NCOA2, URB1, TGFB1, MSTO1, CTNNB1, LNP1,
NABP2, GATAD2B, ERCC5, VPS9D1, SPRYD3, VSIR, ZBTB7B, SYF2, ZNF524, KPNA5, MINDY4, FBN2, ELP5, CNN2, ABHD8, KIF22, CTBP2, MITD1, ZNF213, MRPL36, SLC35A3, FAM161A, ENO4, MPHOSPH9, SMIM7,
RNF122, TMEM231, GFI1B, C21orf58, PIK3CB, PLAC8, TBC1D16, NUP37, NACA, SCAI, CCDC86, NDUFA3, CFAP119, CDHR3, FBXO17, IFT20, MED25, ZNF142, FAM193A, CIAO3, GSTO2, ATG4B, CCT5, LTBP4, NEDD8-MDP1,
MKRN2, ARVCF, GATA6, ZFC3H1, REXO1, PEX12, ILRUN, CCDC82, TEX2, CLPTM1, SS18L1, CITED2, IQGAP1, ATG16L1, RNF139, DNTTIP2, CNKSR3, HES4, TMEM181, TBL2, POMGNT2, DYNC2I1, CLCN6, NIPSNAP2, OVCA2,
ROM1, EME2, ETNK1, ZNF664, STING1, NOD1, PKN3, CNOT12, SLC30A5, HNRNPDL, LOC730098, WBP1, UTP11, TMEM107, PPM1L, EID3, DCTN3, ACOT9, CTH, MBTPS2, SRP9, CALCOCO1, ROCK1, ARMH3, RSPH4A,
MCF2L, ELOVL5, TEN1, ARFGAP3, REXO4, TADA1, PALM, ARSK, RIMOC1, PTK2B, RPP14, PAK4, NR3C2, EVA1C, CCNL2, CYC1, KATNA1, NOL7, VCPIP1, RAB37, AFF4, BACH1, ADAT2, C4BPB, CCNYL1,
RNF225, CDC37, SRGAP2, RAB14, PMEL, CDK9, FOXN2, COX7C, TUT4, PPP2R3C, TRIM11, HSPD1, HR, NOP56, SPRED1, HIPK1, C2orf76, GNA13, YEATS2, GRIN1, CDC42EP3, DORIP1, NAA40, MADD, RRBP1,
VPS13A, POLDIP2, PRC1, LINGO1, CDCA2, SUN1, RNF220, NDUFC2, BRCC3, ALDH1L2, YWHAG, ETFB, SOCS1, TRIM35, CRTC2, NCBP3, PPP2R5C, LCN12, ORMDL1, FLAD1, LCP1, ZNF644, CCDC71, ZNF808, FDFT1,
NARF, DHX57, SF3B4, TPM4, LARS1, PAK2, TMEM126A, POLR2E, KAZN, MINK1, UPK1A, TRPC1, PSMF1, PON2, FANCB, RBM27, CKS1B, CTSV, ZFP69B, UMODL1, SH3BGR, GPNMB, EIF4A3, FARP1, RPS6KA5,
MDC1, TXNL4B, SEPTIN7, PKNOX1, TRIM25, NUCLEOLIN, NAT14, MAPRE2, UBA1, ZNF625-ZNF20, ALG2, EIF2AK4, CRAT, LIAS, PTPRF, AJUBA, POLR3C, HHLA2, HAT1, HRCT1, GRAMD1C, KDM4B, CPSF6, AP3M2, CHCHD3,
DNAJB5, KIF3A, ENOSF1, PPP6R3, ANXA6, PKD2L2, UIMC1, RHCE, CD2BP2, RPGRIP1L, ARMC1, RIBC1, VPS54, LGALS3BP, QPCTL, SP3, DPF1, ZDHHC14, ZNF843, CBFA2T2, KLLN, FMR1, TYW2, PDCD6, TBC1D10B,
GPKOW, VDR, RAB3A, BCAR1, NFYB, SETX, PSMC4, ITGA7, AP3S2, ATP8B2, MCCC2, ENDOG, SPECC1L, RER1, NUDT9, RMI1, SNX17, NFIC, PDE4D, FILIP1, ULK4, TSKU, SH3RF2, CRIPT, SLC25A39,
YWHAZ, SPRY1, RPP38, SRSF11, RWDD1, RCC1, IFT80, BRD9, WDR24, SETMAR, THAP12, ELOVL1, FUS, NOP14, ZNF891, BMPR1B, RPL23, RPS17, EFNB2, ATG5, SIK3, FBXO27, EIF4E2, BMERB1, SCGB1D2,
YPEL1, CPNE2, SLC30A6, FAM228B, MICU2, SF1, ELF1, CORO6, VTA1, MAPKAP1, COXFA4, TIMM8B, RPL36A, RSPH1, SFXN2, FAM110C, FUNDC2, CYB561D1, ADSS2, C7orf57, TRERF1, GUCD1, SSBP4, PNISR, SH3D19,
HNRNPL, UGGT1, RAB8B, FBXO16, TDRP, SCNN1A, TEX9, ZNF790, NF1, GPATCH4, PRRG2, BUB1, CTU1, NUDCD3, RPL36A-HNRNPH2, MTPN, GGA1, SNRPC, ALMS1, MAPKAPK5, PRR5L, B3GAT3, WRAP73, CHN1, BRIP1,
FAM120AOS, SNRPF, KRTAP4-6, MID1, MAML2, SVBP, ZCWPW2, MOB3B, CPLANE2, MRPL45, XYLB, COA1, TSC22D1, CHFR, PHKA2, POLR1H, POFUT4, CLU, PSMG1, SCYL2, NR2C1, CCNT1, ALS2, SETD7, AGPS,
RPL27A, METTL2B, ACAA1, SMIM15, CYP4B1, ARL8B, PPP4R3A, CAGE1, SS18L2, RGS14, SRPRA, CEP70, MTRFR, TFG, NEB, GFPT1, PQBP1, GSTA4, STT3A, PHTF2, UAP1L1, IRF2BP2, PRTG, TDRD7, USP2,
KCNH7, SLC7A11, TMEM11, CEACAM6, METTL3, DCLRE1C, CRLF1, PALMD, SLURP1, KIFBP, NAPB, ELP1, GPATCH3, HYOU1, LRTOMT, CYP1B1, ATP5ME, RPL24, ORMDL2, AKTIP, ARRB2, C19orf53, SYT12, ABI1, PSMD3

Transcription factor: KMT2C (lysine methyltransferase 2C)
